# GO0040036 regulation of fibroblast growth factor receptor signaling pathway

Organism: Mus musculus
Source: miEAA, miRWalk GO mature

microRNAs (17):
mmu-let-7b-5p mmu-miR-133a-3p mmu-miR-135a-5p mmu-mir-137 mmu-miR-204-5p mmu-miR-205-5p mmu-miR-206-3p mmu-miR-211-5p mmu-miR-217-5p mmu-miR-218-5p mmu-miR-23a-3p mmu-miR-2861 mmu-miR-30c-5p mmu-miR-338-3p mmu-miR-34c-5p mmu-miR-758-3p mmu-miR-9-5p
